Organism: Rattus norvegicus
Source: Gene Ontology annotations
Aspect: biological process
Evidence codes: IEA electronic annotation; ISO sequence orthology

Genes annotated directly (3):
- Six1 (SIX homeobox 1): involved in, IEA; ISO
- Six4 (SIX homeobox 4): involved in, ISO
- Wdr19 (WD repeat domain 19): acts upstream of or within, ISO

GO term: myotome development
The progression of the myotome over time, from its formation to the mature structure. The myotome is the portion of the somite that will give rise to muscle.
Identifier: GO:0061055
Parent terms: is a animal gross anatomical part developmental process; part of somite development
